# epidermal growth factor binding

Organism: Gallus gallus
Source: Gene Ontology annotations
Aspect: molecular function
Evidence codes: IBA biological aspect of ancestor; IEA electronic annotation

Binding to epidermal growth factor.

Genes annotated directly (2):
- EGFR (epidermal growth factor receptor): enables, IBA
- SHC1 (SHC adaptor protein 1): enables, IEA

Identifier: GO:0048408
Synonyms: EGF binding
Parent terms: is a growth factor binding; is a hormone binding
